Organism: Homo sapiens
Source: Harmonizome dataset HMDB Metabolites of Enzymes
Set type: metabolite
Association: protein-metabolite associations by manual literature curation
Measurement: association by literature curation

Genes (120):
PRKD2 CDIPT SNTG1 DGKH CDC42BPG PITPNM1 PRKCZ LIPC MOGAT1 PLPP2 LIPE DGKI PLCG1 VAV2 CIT DGKA PNPLA3 DGKD BRAF RASGRP2 AKAP13 CDS2 RASSF1 PNLIPRP1 TRPC7
ARHGEF28 DAGLA PLEKHM3 PNLIPRP3 PLCD1 RACGAP1 MOGAT3 DGKB RASGRP3 CDC42BPB PLCB3 AWAT2 PRKCH LIPG PGS1 LPL VAV3 PLCD4 PRKCB TRPC3 PLEKHM1 PRKCG CDC42BPA ROCK1 MOGAT2
PLCH1 RASSF5 SGMS1 RASGRP1 TNS2 PRKCE TRPC6 PRKCI DGAT2 PLCH2 MYO9B UNC13C DAGLB CHPT1 PLCB4 VAV1 PLCB1 DGKK PNLIP PRKD1 STAC2 KSR1 PNLIPRP2 DGKQ PLCZ1
KSR2 ROCK2 MYO9A UNC13A DGAT2L6 GAL3ST1 CHN1 STAC UNC13B PDZD8 PRKD3 RASGRP4 ARAF CHN2 ARHGEF2 DGKZ PLEKHM1P1 PLCB2 PNPLA4 SGMS2 PLCD3 CDS1 DGKG RAPGEF2 ARHGAP45
PLCG2 ARHGAP29 AGK PLPP3 DGKE LIPF PLPP1 PRKCA STAC3 PLCE1 AWAT1 CEL DGAT1 PNPLA2 PRKCQ PRKCD RAF1 DEF8 PCYT1A GMIP

Set: DG(14:1(9Z)/24:1(15Z)/0:0)
Link: http://www.hmdb.ca/metabolites/HMDB07065
